NUP210P1 (Homo sapiens): relations recorded in curated interaction databases

NUP210P1 interacts with ANKRD40 (BioGRID) [PMID 33961781]; AP5B1 (BioGRID) [PMID 33961781]; BIRC6 (BioGRID) [PMID 33961781]; CELSR1 (BioGRID) [PMID 33961781]; CELSR2 (BioGRID) [PMID 33961781]; CELSR3 (BioGRID) [PMID 33961781]; DCHS1 (BioGRID) [PMID 33961781]; EIF2AK4 (BioGRID) [PMID 33961781]; FAT3 (BioGRID) [PMID 33961781]; FAT4 (BioGRID) [PMID 33961781]; FBXW9 (BioGRID) [PMID 33961781]; FCSK (BioGRID) [PMID 33961781]; FZD3 (BioGRID) [PMID 33961781]; GAREM1 (BioGRID) [PMID 33961781]; HBA1 (BioGRID) [PMID 33961781]; HBA2 (BioGRID) [PMID 33961781]; HBB (BioGRID) [PMID 33961781]; HBD (BioGRID) [PMID 33961781]; IFT140 (BioGRID) [PMID 33961781]; INTS14 (BioGRID) [PMID 33961781]; KDM5C (BioGRID) [PMID 33961781]; KIAA0232 (BioGRID) [PMID 33961781]; MAN2C1 (BioGRID) [PMID 33961781]; METTL3 (BioGRID) [PMID 33961781]; MSTO1 (BioGRID) [PMID 33961781].
NUP210P1 interacts with PCDH7 (BioGRID) [PMID 33961781]; PCDHGA11 (BioGRID) [PMID 33961781]; PDCL (BioGRID) [PMID 33961781]; PLEKHG4 (BioGRID) [PMID 33961781]; POLA2 (BioGRID) [PMID 33961781]; RPGR (BioGRID) [PMID 33961781]; SRC (BioGRID) [PMID 33961781]; STK39 (BioGRID) [PMID 33961781]; TRIM65 (BioGRID) [PMID 33961781]; TTC5 (BioGRID) [PMID 33961781]; TUBA1A (BioGRID) [PMID 33961781]; TUBA1C (BioGRID) [PMID 33961781]; TUBA4A (BioGRID) [PMID 33961781]; TUBB8 (BioGRID) [PMID 33961781]; VPS13A (BioGRID) [PMID 33961781]; VPS13C (BioGRID) [PMID 33961781]; XYLB (BioGRID) [PMID 33961781].